PMC7203742-Table 2.XLSX-Table S2-Supplementary Table 2 Differentially Expressed Genes In Primary PTC Of Patients With Recurrence In The Follow-Up Compared To Those With Favorable Clinical Outcome
Homo sapiens, Enrichr library Rummagene signatures

Study: PMC7203742
Set type: gene sets mined from supplementary tables of open-access papers
Resource: https://rummagene.com/

Labelled up (58):
APOA1, APOLD1, CCL25, CFAP126, CFAP74, CHEK1, CLMP, CPS1, CSRNP1, DAPL1, DDIT4, DLGAP5, DRC2, EIF5, ELMO1, EXO1, F2RL2, F2RL3, F3, FLRT1, FOXA2, FOXP2, GADD45B, GAS2L3, GNA14,
GPR83, GRIK4, HGD, IPCEF1, IQCH, JSRP1, JUNB, JUND, KCNE4, KCNJ1, KLF6, MRO, NR4A3, PCDH7, PER1, PNPLA3, PPP1R15A, PPP1R3C, PRUNE2, RAG2, RHOB, S1PR1, SELENOV, SERPIND1, SERTAD3,
SH2D6, SLC22A4, SLC2A4, TAL1, TSC22D3, WEE1, ZBTB16, ZFP36
